Organism: Homo sapiens
Source: Harmonizome dataset NURSA Protein Complexes
Set type: protein complex
Association: protein-protein complex associations by identification of protein in complex recovered using IP-MS
Measurement: protein complex by immuno-precipitation followed by mass spectrometry

Genes (58):
UBQLN1 EEF1A2 AHNAK LIMS2 NAT10 EPRS1 RARS1 POLD3 TUBB6 HNRNPU POLD2 GEMIN5 TRIM39 HECTD3 HSPA2 PLOD3 UNC13A HSPA1B HSPA8 TUBA1C NUP160 HSPB1 TSC1 AIMP1 DLAT
IARS1 POLD1 GEMIN4 TBC1D7 EEF1A1 KARS1 TUBB2A HSPA6 DDX20 HSPA5 AIMP2 SPR TUBA3E TUBB4B TSC2 PSME3 LNPEP CUTC FHL3 HSPA4L ACTG1 TBC1D15 PDHX MLLT10 DARS1
TUBB PRTG LARS1 MARS1 TRIM21 DNAH7 SMN1 SYNE1

Gene set: BL2591 (RPL7A)
